Gene list: Pyelonephritis
Species: Homo sapiens
Database: Enrichr library PheWeb 2019
Set type: genes mapped to variants associated with a trait
Resource: http://pheweb.sph.umich.edu/

Genes (27):
- CSMD3 (CUB and Sushi multiple domains 3)
- PSMD13 (proteasome 26S subunit, non-ATPase 13)
- PTPRF (protein tyrosine phosphatase receptor type F)
- RNF17 (ring finger protein 17)
- CIMAP1A (ciliary microtubule associated protein 1A)
- PZP (PZP alpha-2-macroglobulin like)
- STON1-GTF2A1L (STON1-GTF2A1L readthrough)
- SIRT3 (sirtuin 3)
- ALDH1B1 (aldehyde dehydrogenase 1 family member B1)
- TMEM131L (transmembrane 131 like)
- RNASE2 (ribonuclease A family member 2)
- ZNF521 (zinc finger protein 521)
- BUD13 (BUD13 spliceosome associated protein)
- BET1L (Bet1 golgi vesicular membrane trafficking protein like)
- IGSF1 (immunoglobulin superfamily member 1)
- PTS (6-pyruvoyltetrahydropterin synthase)
- CHD1 (chromodomain helicase DNA binding protein 1)
- BLCAP (BLCAP apoptosis inducing factor)
- LHCGR (luteinizing hormone/choriogonadotropin receptor)
- RIC8A (RIC8 guanine nucleotide exchange factor A)
- ABCA1 (ATP binding cassette subfamily A member 1)
- PRR20A (proline rich 20A)
- RNASE3 (ribonuclease A family member 3)
- REPS2 (RALBP1 associated Eps domain containing 2)
- FRG1 (FSHD region gene 1)
- GTF2A1L (general transcription factor IIA subunit 1 like)
- COL8A1 (collagen type VIII alpha 1 chain)
